Organism: Homo sapiens
Source: Harmonizome dataset DisGeNET Gene-Disease Associations
Set type: disease
Association: gene-disease associations curated from genetic association studies
Measurement: genetic association by data aggregation from genome-wide association and other genetic association studies

Genes (12):
- KRT20 (keratin 20)
- BCL2 (BCL2 apoptosis regulator)
- IL3 (interleukin 3)
- MS4A1 (membrane spanning 4-domains A1)
- CDKN2A (cyclin dependent kinase inhibitor 2A)
- IKZF1 (IKAROS family zinc finger 1)
- MYC (MYC proto-oncogene, bHLH transcription factor)
- PAX5 (paired box 5)
- CD99 (CD99 molecule (Xg blood group))
- RANGAP1 (Ran GTPase activating protein 1)
- PTPRC (protein tyrosine phosphatase receptor type C)
- IGH (immunoglobulin heavy locus)

Set: Childhood B Lymphoblastic Lymphoma
Link: https://www.disgenet.org/browser/0/1/0/C1332996
